# dorsal fold

Organism: Drosophila melanogaster
Source: Alliance of Genome Resources curated wild-type expression

Epidermal structure of the embryo head which is part of the dorsal pouch. It is formed during germ band elongation shortening, at the time when the dorsal ridge moves dorsally to reach the midline and fuse with its complement on the other side. The fold progressively moves over the clypeolabrum and procephalic lobe, advancing from caudal to rostral and from lateral to medial.

Genes expressed here (6):
- eg (eagle): (embryonic stage 14, RNA in situ) PMID:8625804
- mirr (mirror): (embryonic stage 13, RNA in situ) PMID:9136934; (embryonic stage 11, RNA in situ) PMID:9136934; 14 more
- Nrt (Neurotactin): (embryonic stage, immunohistochemistry) PMID:2100266
- RapGAP1 (Rap GTPase activating protein 1): (embryonic stage 5, RNA in situ) PMID:23623612; (embryonic stage 4, RNA in situ) PMID:23623612
- raw (raw): (embryonic stage 7, northern) PMID:10518507
- zen2 (zerknullt-related): (embryonic stage 9, RNA in situ) PMID:2850265

Identifier: FBbt:00001860
Parent terms: is a multicellular structure; part of embryonic/larval dorsal pouch
